Organism: Canis lupus familiaris
Source: miRDB v6.0
Method: targets predicted by MirTarget, scored from 50 to 100; a score above 80 is most likely real

Predicted targets, score 80 to 90 (39):
- MTMR4 (myotubularin related protein 4)
- PTGS2 (prostaglandin-endoperoxide synthase 2)
- ANKRD1 (ankyrin repeat domain 1)
- NPEPPS (aminopeptidase puromycin sensitive)
- MATCAP1 (microtubule associated tyrosine carboxypeptidase 1)
- SSR3 (signal sequence receptor subunit 3)
- UNC5D (unc-5 netrin receptor D)
- TNFAIP6 (TNF alpha induced protein 6)
- TMUB2 (transmembrane and ubiquitin like domain containing 2)
- ERO1A (endoplasmic reticulum oxidoreductase 1 alpha)
- CTXN2 (cortexin 2)
- LRRTM1 (leucine rich repeat transmembrane neuronal 1)
- NHLRC3 (NHL repeat containing 3)
- PROX1 (prospero homeobox 1)
- P2RY2 (purinergic receptor P2Y2)
- CHCHD3 (coiled-coil-helix-coiled-coil-helix domain containing 3)
- TAPBPL (TAP binding protein like)
- GATA3 (GATA binding protein 3)
- ERMN (ermin)
- FGF12 (fibroblast growth factor 12)
- NDUFB5 (NADH:ubiquinone oxidoreductase subunit B5)
- ANKS1B (ankyrin repeat and sterile alpha motif domain containing 1B)
- PPIL3 (peptidylprolyl isomerase like 3)
- SAMHD1 (SAM and HD domain containing deoxynucleoside triphosphate triphosphohydrolase 1)
- ITGA1 (integrin subunit alpha 1)
- NUFIP2 (nuclear FMR1 interacting protein 2)
- SH3BGRL2 (SH3 domain binding glutamate rich protein like 2)
- DHDDS (dehydrodolichyl diphosphate synthase subunit)
- LUZP1 (leucine zipper protein 1)
- CLP1 (cleavage factor polyribonucleotide kinase subunit 1)
- LOC611915 (calcium-binding mitochondrial carrier protein SCaMC-1-like)
- PUM1 (pumilio RNA binding family member 1)
- MASP1 (MBL associated serine protease 1)
- PCLAF (PCNA clamp associated factor)
- SYNJ1 (synaptojanin 1)
- ATG4C (autophagy related 4C cysteine peptidase)
- DENND6A (DENN domain containing 6A)
- LPAR3 (lysophosphatidic acid receptor 3)
- CNOT2 (CCR4-NOT transcription complex subunit 2)

Predicted targets, score 90 to 100 (19):
- CEP85L (centrosomal protein 85 like)
- CSGALNACT1 (chondroitin sulfate N-acetylgalactosaminyltransferase 1)
- CYCS (cytochrome c, somatic)
- DENND2B (DENN domain containing 2B)
- EIF4A2 (eukaryotic translation initiation factor 4A2)
- ELL (elongation factor for RNA polymerase II)
- ERBB4 (erb-b2 receptor tyrosine kinase 4)
- FAM180A (family with sequence similarity 180 member A)
- HERC3 (HECT and RLD domain containing E3 ubiquitin protein ligase 3)
- IL17RD (interleukin 17 receptor D)
- LPP (LIM domain containing preferred translocation partner in lipoma)
- SASH1 (SAM and SH3 domain containing 1)
- SEC24D (SEC24 homolog D, COPII coat complex component)
- SLC30A7 (solute carrier family 30 member 7)
- SMIM7 (small integral membrane protein 7)
- SPIRE1 (spire type actin nucleation factor 1)
- SRGN (serglycin)
- TMEM67 (transmembrane protein 67)
- TRAK2 (trafficking kinesin protein 2)

Transcript models since retired from RefSeq, score 80 or more (112):
XM_003433902, XM_003434067, XM_003434068, XM_003639968, XM_003640232, XM_005617672, XM_005617675, XM_005617677, XM_005617679, XM_005617680, XM_005619450, XM_005620213, XM_005622227, XM_005622228, XM_005624734, XM_005625148, XM_005629215, XM_005629216, XM_005629217, XM_005629218, XM_005629338, XM_005629766, XM_005629767, XM_005629768, XM_005629771,
XM_005629773, XM_005633544, XM_005633644, XM_005633647, XM_005635021, XM_005638175, XM_005639510, XM_005639513, XM_005639514, XM_005639818, XM_005639819, XM_005639820, XM_005639821, XM_005640596, XM_005640597, XM_014107415, XM_014107924, XM_014109429, XM_014109536, XM_014109679, XM_014109680, XM_014109681, XM_014109682, XM_014109683, XM_014109994,
XM_014109998, XM_014110005, XM_014110008, XM_014110015, XM_014110173, XM_014110174, XM_014110175, XM_014110176, XM_014110177, XM_014110178, XM_014110179, XM_014110180, XM_014110181, XM_014110182, XM_014110183, XM_014110184, XM_014110185, XM_014110369, XM_014110669, XM_014110671, XM_014110672, XM_014110675, XM_014110995, XM_014110996, XM_014110997,
XM_014110998, XM_014110999, XM_014111000, XM_014111001, XM_014111002, XM_014111561, XM_014113141, XM_014113142, XM_014113145, XM_014113723, XM_014113724, XM_014114113, XM_014115029, XM_014116757, XM_014118510, XM_014119283, XM_014119428, XM_014119429, XM_014119430, XM_014119431, XM_014119544, XM_014120065, XM_014120066, XM_014121412, XM_014121583,
XM_014122606, XM_539946, XM_540978, XM_543441, XM_544664, XM_547308, XM_843445, XM_844487, XM_846955, XM_856020, XM_856052, XM_860226

microRNA: cfa-miR-8818
